spinocerebellar ataxia 7
Homo sapiens, Rat Genome Database disease ontology annotations

An autosomal dominant cerebellar ataxia that is characterized by ataxia, progressive vision loss, and failure to thrive, has material basis in mutation in the ATXN7 gene.

Identifier: DOID:0050958
Synonyms: ADCA, type II; autosomal dominant cerebellar ataxia, type II; olivopontocerebellar atrophy 3; olivopontocerebellar atrophy III; OPCA3; OPCA III
Parent terms: is a autosomal dominant cerebellar ataxia; is a olivopontocerebellar atrophy
Evidence codes: IAGP association of genotype and phenotype; ISS sequence or structural similarity

Genes annotated directly (2):
- ATXN7 (ataxin 7): IAGP from ClinVar; IAGP from OMIM; IAGP from ClinVar PMID:25741868; 1 more
- TCEAL4 (transcription elongation factor A like 4): IAGP from ClinVar
